Organism: Homo sapiens
Source: GenCC gene-disease validity submissions

Genes (1):
- NDST1 (N-deacetylase and N-sulfotransferase 1): moderate (autosomal recessive, Ambry Genetics); strong (autosomal recessive, Labcorp Genetics (formerly Invitae)) PMID:20807640 PMID:21937992; strong (autosomal recessive, PanelApp Australia) PMID:21937992 PMID:25125150

Disease: intellectual developmental disorder, autosomal recessive 46
Identifier: MONDO:0014499
